Organism: Homo sapiens
Source: Harmonizome dataset DepMap CRISPR Gene Dependency
Set type: cell line
Association: gene-cell line associations by sensitivity of cell line to gene knockdown
Measurement: relative cell proliferation

Genes (284):
CLYBL, HEPHL1, KRTAP1-4, KIAA1755, ZNF862, ADAMTS15, CLEC5A, BPI, CRHBP, ZNF775, CCL16, AOC1, GPR83, GLB1L3, GIMAP6, CCL13, GDF3, ANKRD45, FAM131B, KRTAP9-8, PTPRN2, BSX, PIGR, ZNF467, ADA2,
VSIG8, DIXDC1, POU5F2, FBN1, OR9A2, CRABP1, PLAAT3, SYT9, KCNJ1, C11orf87, FCRL6, MTX3, CXCR5, FAM151B, CCL23, TPPP, PRSS1, SFMBT2, TMEM132E, ACRBP, SPDYE4, GATA2, STK32B, ACOT12, KRT79,
PTX4, MFRP, THRA, PAK1, PROZ, ITLN2, APBA2, GIMAP2, GHRHR, CMYA5, JHY, CFAP92, DRC12, NTM, PLEKHB1, PCYT1B, LRRC15, FOXI2, PRSS3, TAGLN3, ARHGEF35, BLVRA, HAPLN1, TENT2, ADAMTS8,
KRT26, TCF7L2, CCDC158, KRTAP9-9, SLC35F3, MYL9, HAS3, SEMA4A, DSCAML1, PRAMEF12, NPAS4, CCL11, NPR1, DDI1, KRT27, COL2A1, FMO1, ANKRD34C, DERL3, ABCG4, MNMIP1, TMEM176A, GPC6, KIRREL1, CCL3L3,
ACSM6, APOD, H1-7, SV2C, USP35, CD300A, TBCEL, PANX3, PRSS50, ANO1, DCT, CTNNB1, PCK1, HOXA2, ALDH1A2, OR2B11, OR10G2, WIPF3, ANKRD34B, CABP4, H2BW1, G6PC1, RXRG, BHMT2, TAS2R60,
GRIK4, SLC25A44, PDZD2, ADORA2A, SCN4B, PF4, CRMP1, PRAMEF11, C22orf15, TMEM255B, CAMKK2, ZNF577, FKBP8, CABP2, FARP1, PNLIPRP1, TMCC2, H2BW2, CCL14, SCN2B, GTSF1L, GAB2, RGMA, CHGB, F10,
B4GALNT3, CSF1R, APOA2, CMTM5, SUOX, PSG6, AP5S1, PRR30, BPIFA2, RAB30, OR13C4, OR10T2, MMP11, ZNF667, KRTAP10-11, FABP6, GPR6, CACNB1, FKBP9, KRTAP4-8, OR4D5, CCR7, SDSL, VPREB1, TECTA,
OTOS, KRT31, LRRC3C, TAS2R3, IFNA21, TREML2, SPANXN5, PROCR, SUN5, CDH4, RFLNA, BCAS1, DIRAS1, KCTD21, MRGPRX3, SCN3B, GIMAP5, FAM167A, OR2L5, RNF25, GSDME, SNED1, PRAMEF20, CYB5R2, CARMIL3,
MPHOSPH6, AEBP1, XAGE2, MPZ, OR14J1, ZNF280B, HCLS1, DNM3, HABP2, KRTAP4-3, LRRC37B, XAGE5, XKR7, DKKL1, KCNJ5, KRT86, CYP4F11, GPR179, DHX34, VWA5A, PSG9, ZNF490, MAJIN, SLC32A1, RAC3,
KY, HOMER2, CD5L, ZDHHC19, PLA2G4E, GPX6, KCNG1, GALNTL5, CELA2A, SLFN12, FUT5, DPEP2, CD3G, PLAAT5, CYP2C8, HAO1, SLC12A1, SLAMF9, LMOD1, TPD52L3, SV2A, KRT35, SUSD2, PHYH, CD1C,
PTP4A1, PCDHGB1, SLA2, DGKG, CAPN5, SMIM14, GRK7, ATP12A, ARSI, TTC24, PCDHGC4, HEBP1, NCALD, IFITM2, SPATA31F1, TMEM40, ANP32D, HADHA, DMGDH, KRT75, KRT76, OR4K15, OR6N1, H3-5, ACOT9,
CCDC116, IL25, GZMH, RXRA, PAX7, THY1, WEE2, FGFBP1, UNC13C

Set: COLO678
Colon Adenocarcinoma cell line (Cancer Dependency Map)
Link: https://depmap.org/portal/cell_line/ACH-000350
